# postsynaptic cytoskeleton organization

Organism: Homo sapiens
Source: Gene Ontology annotations
Aspect: biological process
Evidence codes: IEA electronic annotation

A process that is carried out at the cellular level which results in the assembly, arrangement of constituent parts, or disassembly of cytoskeletal structures comprising cytoskeletal filaments and their associated proteins in the postsynaptic cytoskeleton.

Genes annotated directly (1):
- ENAH (ENAH actin regulator): involved in, IEA

Further genes annotated to more specific terms (22):
- FARP1 (FERM, ARH/RhoGEF and pleckstrin domain protein 1)
- POTEF (POTE ankyrin domain family member F)
- POTEKP (POTE ankyrin domain family member K, pseudogene)
- DBNL (drebrin like)
- RAC3 (Rac family small GTPase 3)
- POTEE (POTE ankyrin domain family member E)
- WASF2 (WASP family member 2)
- NEFL (neurofilament light chain)
- NOS1AP (nitric oxide synthase 1 adaptor protein)
- INA (internexin neuronal intermediate filament protein alpha)
- EZR (ezrin)
- ACTL8 (actin like 8)
- POTEI (POTE ankyrin domain family member I)
- ACTG1 (actin gamma 1)
- SRCIN1 (SRC kinase signaling inhibitor 1)
- ACTN2 (actinin alpha 2)
- NEFH (neurofilament heavy chain)
- ACTBL2 (actin beta like 2)
- MYH10 (myosin heavy chain 10)
- ACTB (actin beta)
- POTEJ (POTE ankyrin domain family member J)
- SH3GL2 (SH3 domain containing GRB2 like 2, endophilin A1)

Identifier: GO:0099188
Parent terms: is a cytoskeleton organization; part of postsynapse organization
Child terms with annotated genes: postsynaptic actin cytoskeleton organization (19); postsynaptic intermediate filament cytoskeleton organization (3)
